Lymphatic endothelial cell, Eye
Homo sapiens, CellMarker 2.0

Cell Ontology: CL:0002138
Papers: Molecular taxonomy of human ocular outflow tissues defined by single-cell transcriptomics. Proceedings of the National Academy of Sciences of the United States of America 2020 (PMID 32439707)
Tissue: Eye
Condition: normal

Marker genes (5):
- FLT4 (fms related receptor tyrosine kinase 4): experiment (PMID 32439707)
- LYVE1 (lymphatic vessel endothelial hyaluronan receptor 1): experiment (PMID 32439707)
- MMRN1 (multimerin 1): experiment (PMID 32439707)
- PECAM1 (platelet and endothelial cell adhesion molecule 1): experiment (PMID 32439707)
- PROX1 (prospero homeobox 1): experiment (PMID 32439707)
